# protein tyrosine phosphatase activity, metal-dependent

Organism: Drosophila melanogaster
Source: Gene Ontology annotations
Aspect: molecular function
Evidence codes: IDA direct assay

Catalysis of the reaction: protein tyrosine phosphate + H2O = protein tyrosine + phosphate. This reaction requires metal ions.

Genes annotated directly (1):
- eya (eyes absent): enables, IDA PMID:14628052

Identifier: GO:0030946
Parent terms: is a protein tyrosine phosphatase activity
